Hepatovirus A 3D mature peptide
Homo sapiens, Enrichr library Virus-Host PPI P-HIPSTer 2020

Set type: human proteins that interact, or are predicted to interact, with a virus or viral protein
Resource: http://phipster.org/

Genes (29):
TERF1, STAT3, TERF2, SFN, SQSTM1, ING2, YWHAZ, RCOR1, CUL1, APP, CTNNB1, SNX6, HSPA4, BAG3, YWHAG, PSMD1, ELAVL1, EGFR, GSK3B, YWHAE, TRIB3, GRB2, TP53, ACBD7, CDK2,
NPM1, YWHAB, BRCA1, YWHAQ
